GO term: cellular homeostasis
Species: Canis lupus familiaris
Database: Gene Ontology annotations
Description: Any process involved in the maintenance of an internal steady state at the level of the cell.
Identifier: GO:0019725
Parent terms: is a homeostatic process
Child terms with annotated genes: cell volume homeostasis (26); ubiquitin recycling (7); cell redox homeostasis (57); muscle cell cellular homeostasis (4); intracellular chemical homeostasis (364); neuron cellular homeostasis (28)
Aspect: biological process
Further genes annotated only to more specific terms: 453
Evidence codes: IEA electronic annotation; ISS sequence or structural similarity

Genes annotated directly (1):
- AQP1 (aquaporin 1): involved in, ISS; IEA

Genes annotated directly: involved in, IEA (4):
CCR2, IL2RG, IL7R, TRIM32
